# N-acetylglucosamine deacetylase activity (GO:0050119)

Organism: Mus musculus
Source: miEAA, GO Annotations indirect mature

microRNAs (3):
- mmu-let-7b-5p
- mmu-miR-340-5p
- mmu-miR-7b-5p
